# TRIGLYCERIDE CHANGE IN RESPONSE TO FENOFIBRATE IN STATIN-TREATED T2D

Organism: Homo sapiens
Source: Enrichr library GWAS Catalog 2025
Set type: genes mapped to variants associated with a trait
Resource: https://www.ebi.ac.uk/gwas

Genes (9):
- LINGO2 (leucine rich repeat and Ig domain containing 2)
- RHOBTB1 (Rho related BTB domain containing 1)
- GLIS3 (GLIS family zinc finger 3)
- BCL9 (BCL9 transcription coactivator)
- TTLL8 (tubulin tyrosine ligase like 8)
- BEST3 (bestrophin 3)
- RPGRIP1L (RPGRIP1 like)
- CCDC149 (coiled-coil domain containing 149)
- LRFN2 (leucine rich repeat and fibronectin type III domain containing 2)
